Gene set: Weight Loss
Species: Homo sapiens
Database: Harmonizome dataset CTD Gene-Disease Associations
Description: Reduction inexisting body weight. (Human Phenotype Ontology, HP_0001824)
Link: http://ctdbase.org/detail.go?type=disease&acc=MESH:D015431
Set type: disease
Association: gene-disease associations by manual literature curation
Measurement: association by literature curation

Genes (1644):
LIF, EPO, OXT, CRH, TSC22D3, ADIPOQ, IFNA2, POMC, BAX, TNF, CASP3, BCL2, CAT, MAPK1, IL6, MAPK3, IL1B, RELA, CASP9, AKT1, JUN, SOD2, CDKN1A, FOS, NOS2,
HMOX1, IFNG, TGFB1, DDIT3, TP53, CCL2, PTGS2, VEGFA, SOD1, EGR1, PARP1, IGF1, CASP8, MMP9, CCND1, ICAM1, ABCB1, MYC, NFKBIA, FAS, CXCL8, BDNF, NQO1, NFKB1, MMP2,
BCL2L1, CYCS, EGFR, IL10, AGT, ALB, CYP1A1, HSPA5, VCAM1, GADD45A, VIM, FN1, MAPK8, GSK3B, NFE2L2, PPARG, GSTP1, MAPK14, GSR, ABCG2, CYP3A4, COL1A1, CTNNB1, GPX1, IL1A,
CCN2, ATF4, GFAP, DUSP1, NR3C1, GJA1, CLU, TNFSF10, HSPB1, PCNA, GSTM1, IL2, ABCC2, CYP2E1, ABCC3, IL4, BCL2L11, CCNB1, FASN, HSPA1A, HSPA8, CXCL1, MPO, STAT3, CYP1A2,
BAD, MDM2, TH, GCLC, ACTA2, CYP1B1, CASP7, SERPINE1, HSPD1, SPP1, GPX3, APP, EGF, FGF2, RB1, NOS3, HMGCR, DNMT1, IGFBP3, TIMP1, LCN2, ATF3, IGFBP5, ACADM, MAPK9,
ACTB, TNFRSF1A, GPT, CCNA2, GSTA2, FSHB, FASLG, MCL1, SGK1, CEBPB, FOSL1, TIMP3, S100A8, CD14, MAP2K1, MKI67, CD36, HSP90AA1, MTOR, GAPDH, STAR, IGFBP1, HIF1A, PRKCA, CDKN1B,
S100A9, LEP, LPL, TXNRD1, EPHX1, DDIT4, NR4A1, CCNG1, LHB, CDK1, S100A6, CRYAB, JUNB, BID, TRIB3, PRL, APAF1, CDK4, PPARA, CXCL2, GSTA4, BAK1, EIF4EBP1, POR, HSPE1,
CXCL10, CEBPA, PCK1, HSPA9, ALDH1A1, CYP11A1, ODC1, PTGS1, TOP2A, XBP1, CCND3, CTSB, STAT1, ID2, CDH1, CREB1, ABCC4, ACO2, HSPA1B, ABCC1, TFRC, GADD45G, SLC2A1, NR1I2, NOS1,
CD44, SREBF1, IGF1R, TIMP2, UCP2, RAF1, CCNE1, CTSD, ATP1A1, MAP2K2, INHBA, H2AX, ENO1, CCL3, ACHE, ARG1, HGF, ACOX1, GSTT1, ALDOA, CPT1A, ATM, SLC2A2, CAV1, THBS1,
BIRC5, CYBA, AR, DUSP6, NUPR1, RPS6, GDF15, UGT1A1, SCD, MBP, IRS1, PRKCD, BNIP3, ESR1, GRIN1, EDN1, XDH, BTG2, MAPT, GSTM3, GSN, RAD51, CYP3A5, HRAS, C3,
CDC20, TYMS, HSP90B1, MT1A, EIF2AK3, GPX4, AIFM1, F3, CASP2, CP, RRM2, TXNIP, GSTA1, CYP2D6, GSTA3, HMGCS1, CDK2, MGST1, RGS4, CKB, STMN1, COL3A1, IL1RN, VDAC1, GPAM,
TGFB2, BBC3, PRDX2, FABP4, ASS1, ETS2, KDR, UBE2C, MCM2, SPARC, IL18, SQSTM1, G6PD, ABCA1, FABP1, THRA, TLR4, PRDX1, PIK3R1, ASNS, ACSL1, ALDH2, CDKN3, TNC, IER3,
E2F1, ANGPTL4, TSC22D1, CALR, ATP2A2, ANXA1, CCNB2, ALAS1, TK1, LDHA, NGF, GLUL, PENK, PRKCB, EDNRB, SLC2A4, SCARB1, ANXA2, MAOA, APEX1, PDK4, OCLN, PLAT, RAC1, PGF,
KLF6, LOX, CFB, FABP3, INS, CREBBP, COL1A2, GADD45B, DRD2, TNFRSF10B, CXCL12, SLC40A1, DIO2, GSTM2, NPPA, CCND2, SLC6A3, SYP, IL12B, GRIN2B, IGF2, KRT8, CSF2, HSD11B1, MGMT,
CRP, MMP14, SLC2A3, HSPH1, EP300, PLK2, HMGCS2, FKBP5, IRS2, PPARGC1A, TF, ITGB1, GAD1, ADORA2A, SMAD3, GPX2, MT2A, SERPINH1, KLF10, SULT1A1, LITAF, CHAC1, SLC1A3, KRT18, MGP,
SUCLG1, RPS6KB1, CPT2, APOE, TGFA, ANXA5, CHUK, ARG2, JAK1, GAP43, DPP4, BIK, ACACA, TAC1, MCM6, JUND, PPARD, HPRT1, GSS, ARC, ABCB11, CFLAR, CDH2, ADAMTS1, AHR,
GNAI2, SRXN1, ANXA3, XIAP, GHR, CDKN2A, TNFSF11, PPP3CA, AQP1, SLC16A1, PPP1R15A, NR4A2, INSIG1, CYP2B6, GSTT2, ME1, ACE, KLF4, CALM1, RARA, SELENOP, GCLM, ID3, IL1R1, GRN,
PER2, FCGR2B, CCL5, CAMK2A, ERN1, PMP22, UBC, TJP1, APOB, MMP13, G6PC1, NOX4, CXCR4, DCN, FBXO32, ERBB2, EIF2S1, CCN1, SP1, CHEK1, SERPINB2, VLDLR, BAG1, DNAJB1, PTTG1,
CAPN2, F2R, RGS2, TMPO, PMAIP1, ESR2, IGFBP2, CASP12, PDIA3, FOSL2, GAS6, HSPA2, GDNF, ALAD, BMP2, GATA3, NDRG1, BTG1, SLC1A2, G0S2, FOXO1, HBB, NCF1, CYBB, DBI,
S1PR1, SLC30A1, SNCA, IKBKB, CSF1, TTR, B2M, CITED2, LSS, ITPR1, PDK1, PRKAA1, MT-CO1, CASP1, PRDX6, MSMO1, EIF2A, MAP3K5, FDPS, PTGES, ANXA4, PDIA4, AURKA, CEBPD, EEF2,
CDKN2B, CDKN1C, FADS1, PSMB8, TNFRSF12A, SPHK1, TNFAIP3, NR1I3, UNG, SERPINA1, FGFR1, APOA1, C1S, AKT2, CD9, SLC1A5, HSF1, IGFBP4, ACAA2, ENC1, PSMB4, TNFRSF11B, MMP3, CTSL, ABCG1,
GPNMB, SLC20A1, S100A4, MCM7, ALPL, SOCS3, PSMC5, HDAC1, PDE4B, FDFT1, SPTBN1, ACO1, CALCA, SQLE, SRC, CLDN1, ADORA1, CYP19A1, MFGE8, HSPA4, CCL7, CFD, ACP5, FKBP4, PKLR,
GSTO1, NPPB, PDGFRA, MIF, NCAM1, MAP2K3, BUB1, SLC7A11, RPS6KA1, PLAU, DNAJB9, TXN, ID1, NPM1, NFKB2, NRP1, F2, IGFBP7, RPS19, SIRT2, HSD17B4, LRG1, LMNA, S100A11, RTN4,
ITGAM, ENO2, RET, MCM5, GRIN2A, STIP1, CTSC, CSF1R, NOTCH1, FABP5, MYH7, HHIP, TGFBR2, YWHAE, PTEN, FGF1, CENPF, PECAM1, PLCB1, PYGL, LMCD1, NINJ1, CHEK2, HMGB1, SIRT1,
COMT, DNAJA2, MAOB, PKM, ALCAM, VCAN, DRD1, ROCK1, KLF9, TUBA1A, MET, SLC18A2, CD68, ERBB3, RRAS2, RHOA, PTK2, FADS2, EHHADH, ABCB4, TPM1, POU5F1, CTNNA1, FOXO3, MRC1,
EZR, TAP1, RND3, RPSA, CREM, JAK2, CKS1B, SERPINF1, SLC39A8, CKS2, KIT, TRIB2, EGR2, HTRA1, ATF2, TNFRSF1B, KLF2, RBP4, NPC2, C9, LY6E, EEF1A1, AGTR1, CYP2C9, NAP1L1,
CHAT, ADA, CD47, PPP2CA, KRAS, CDC42, S100B, MMP1, PNRC1, MSH6, LGALS1, CD38, MAP2K6, PTP4A1, LTF, MT3, LGALS3, CDK6, NEDD9, SOX4, PDGFRB, IFITM1, ALDH3A1, SLC22A1, BIN1,
PON1, IL5, LYZ, XRCC5, ZFP36, HSP90AB1, KRT19, CBR1, PF4, MGLL, S100A10, SMAD7, NME1, BRCA1, CASP6, PHB1, FABP7, PRLR, RAD50, LDLR, HTRA2, COQ8A, TAGLN, CASP4, CCNG2,
FGF21, ECI1, TTK, HK2, SOX9, FYN, FOSB, PGD, CDC25B, GCK, PSMB3, IFITM3, EIF4E, BLVRB, WNT5A, CIRBP, OAT, CNR1, SOD3, HADHB, MAP1LC3A, ARNT, SDHA, NDRG2, CDC25A,
MCAM, CSK, MEST, HES1, BHLHE40, ELOVL6, SLC3A2, SLC31A1, MTHFD2, MGST3, ZWINT, RACGAP1, FAAH, PTCH1, LPAR1, PSMB9, IL12A, TGM2, TLR2, BOK, CELF2, NRIP1, ACADVL, TNFSF9, RBP1,
DNMT3A, HADH, DCXR, TEK, SLC25A4, IFRD1, ECH1, COL18A1, FGA, RAMP1, ZFP36L1, CCL20, HBEGF, UCHL1, PSAT1, CX3CL1, DPYD, RELN, ALAS2, GMNN, TFPI, SLC1A4, NR3C2, SLC27A1, ACTG1,
CFL1, CST3, PROC, FST, CXCL9, ATP1B1, BIRC3, HSPB8, EFNA1, DDR1, NPY, INSR, CDCA8, RPL6, CDC25C, TPI1, FADD, PTGIS, PPL, RHOU, GAD2, TNFAIP2, ST13, MDK, RPS2,
CA2, GCH1, VDR, GRIA1, PHLDA2, ATF5, MCM10, FGG, DDC, FLT1, CYP17A1, CYP7A1, BTG3, BNIP3L, HERPUD1, PCK2, SLC1A1, PLK1, DSC2, ADIPOR2, GNAS, EPHX2, CYP27A1, ACLY, PLA2G2A,
LAMP2, ACSL5, FHL2, DECR1, ADM, NEFL, BMP4, SDC2, EPAS1, PROCR, FBLN1, SRM, TPM3, DNMT3B, CRISPLD2, ENPP2, HNF4A, PLAUR, ABL1, SFRP2, KYNU, SRSF1, THRB, FTH1, BECN1,
HMGB2, CCR2, BIRC2, KEAP1, IL33R, TGFBI, MEF2C, HELLS, PTK2B, SERINC3, INHA, CDK5, ORM1, IL2RA, REN, PLIN2, PSMA2, MX1, HNF1A, HTR3A, H1-10, PDGFA, COL4A1, CYP2C8, CDC6,
EDNRA, CHI3L1, PLTP, CAMK2B, RSAD2, CIDEA, ATP5F1A, PER1, LCAT, UBE2D2, RASA3, GEM, TMSB10, GPER1, ACADL, LCK, EIF4G1, NME2, PLN, STAT2, ITGA6, PRC1, ACOT1, MAF, SLC22A2,
DHCR7, MARCKS, NCF2, GUSB, BMAL1, CA3, SLC6A6, MVP, GBP2, UGT2B17, HPGD, AFP, CAST, FOXQ1, PAK1, BGN, PBK, GLRX, CD74, SLC22A4, APOA2, VIP, MAFF, MAP1LC3B, A2M,
GOT1, MAP4, COX7C, RCAN2, CCT2, PDLIM7, ENPP1, IRF9, GAS1, RRM1, TKT, NEFM, OGG1, PLD1, ATP5F1B, RFC3, SERPINE2, HOMER1, NUCLEOLIN, CXCL14, PGK1, PHLDA1, BUB1B, PIM1, TUBB,
TUBB3, IDI1, RHOB, IVNS1ABP, FMO1, HCK, GAB1, THY1, SLPI, GSTK1, ITGB2, HSD3B1, RELB, UGCG, LIPC, SELE, SRSF2, ACACB, LYN, BCAT1, COL6A3, CYP7B1, HSD11B2, HDAC3, MAPK11,
ITIH4, PERP, FBLN2, PRKCZ, NTS, AQP3, CYP26A1, CXCL5, TSPO, ENO3, PGR, COX4I1, EMP1, CTH, THRSP, EIF4G2, DGAT1, NTF3, RXRG, MAP1B, GRB10, PLK4, P4HA1, CXCL11, AKR1B1,
MME, PDIA6, IDH2, ATP2B1, COL6A2, DHFR, CAMK2D, ARRB2, PSMA1, TOB1, PTHLH, SLC22A7, ATF6, GSTM5, NTRK2, GCNT2, MKNK2, MAP3K7, SLC25A5, GUCY1B1, LUM, TFF3, WNT4, VCL, RASSF1,
DNAJC3, NEXN, MBNL1, PRNP, APOA4, DKK1, SMAD1, POLB, GRIA2, WIPI1, MYH10, UGT1A6, SLC2A5, IFI30, CCNC, IRAK2, ELAVL1, GM2A, SOCS2, PDPN, ITGA5, PSMB1, SULF2, PROM1, SERPING1,
ACSL3, TGFBR1, KAT2B, HIGD1A, DBN1, NFKBIZ, ASPM, RBL2, NUSAP1, PPARGC1B, NAMPT, CD53, GMFB, PCDH7, MAP3K6, LSP1, RBPMS, RPS27L, HTR2C, MCM4, KIF23, ISG15, PDGFB, DNAJC9, TUBB2A,
PDYN, GGT1, MSH2, SFN, ACAT2, SELL, BSG, PDLIM1, PPP3CB, CD151, PLA2G4A, CD40, ADH1A, DUSP10, SLC7A5, DNAJB4, BRCA2, CCNF, PRKCE, SEMA3B, COX5A, CEL, WSB1, FAH, LIPE,
CTSS, HDC, AURKB, CLCA1, RPL17, BCL3, IFNGR1, AREG, PYCARD, PTGDS, SDC4, SERPINB5, ADRA1B, CD86, COL15A1, NDUFS5, PRKD3, GRINA, SULF1, ATP5F1E, RPS6KA2, EFNB1, AK4, PML, MUC1,
PARK7, KIF20A, KLK3, IL13, PSMB2, USP18, TXNL1, BCL2L2, ACOX2, RRM2B, ZFP36L2, MX2, CROT, LAMA3, CES1, BCL6, MAP2, ATP7A, DDAH1, GPD2, ECHS1, XPA, GUCY1A1, SCP2, RBL1,
ADCY7, UBE2L6, RBM39, HPCAL1, PPP3R1, CD70, CFI, H3-3B, CALD1, RYR2, ITIH3, IFIT2, PHLDA3, TUBB6, RRAD, MAP1A, KLF5, MMP7, HDAC4, FZD1, TRAF4, CARTPT, AVP, DBP, LEPR,
CAMK2G, TAT, IRF1, FGB, SMAD2, NEFH, LAMB3, TCF19, TRAF2, FHL1, ANPEP, LEF1, LGMN, SDS, GDF10, CD55, HAMP, ALDOC, MAPKAPK3, MGAT2, MAP2K7, ITGAV, CDO1, ACAT1, HADHA,
SFRP1, NR2F1, ERCC1, ACSS2, AGRN, ABHD4, ZEB2, HSPB6, DUSP8, PTH1R, SYBU, HAVCR1, AKR1A1, PPP1R1B, TRADD, DCLK1, PAICS, TMEM97, CPS1, NAT1, NUCKS1, SERPINB1, RPL32, NDUFA5, CDC42BPA,
FAM107A, NR1D1, LDHB, PRKAR2B, RGS16, RORA, CANX, ACADS, CRIP2, TPM2, CCL8, PTMS, CKM, THBS2, FTL, NR1H3, IGF2R, ACTG2, SLC27A2, IRF7, PLA1A, OTC, ARHGDIB, MT-CO2, MYCBP2,
ZAP70, HMGN2, NCOA2, PHGDH, MCM3, KRT5, PSMA4, FABP2, SLC6A9, PTPRF, NUCB2, CSTB, LBP, GATA6, ADIPOR1, KCNH2, SORBS1, OPTN, NID1, CXADR, DDB2, CPE, TSC2, OSMR, PTGER2,
DLAT, DAP, DHRS3, BAG3, CADPS2, S100A1, MYH11, CCL11, CTSK, MAD2L1, MYCN, BMP7, EIF5, ALDH1B1, PSAP, GLDC, H19, PSMB10, GRIA4, SLC44A4, BEX4, DPP7, SESN1, STAT6, IL23A,
MAP2K4, MECP2, NRG1, MSN, DNAJA1, VWF, NCOR1, IFIT1, HIPK2, NHERF1, KRT17, NOL3, TRIP13, COX7A2, SLC7A8, CFTR, EPCAM, DGAT2, PSMD12, ANP32A, PXN, TRAF6, KMT2A, VTN, SLC22A8,
DHCR24, DLGAP5, NEDD4L, TNNI3, AHNAK, DES, GAL, ABCC6, WEE1, SLC22A5, MAPK12, UBE2N, SPRY4, LIMA1, CLGN, PPM1B, ETFDH, PHYH, PSMD1, COL6A1, AMPD3, OSGIN1, PNPLA2, LTB, DLG4,
TCF7, TERT, PFKFB3, CYP2C19, TGFB3, PLOD2, FGF9, PTPN6, SAA3P, OXTR, DIABLO, EFHD1, ANP32E, CRELD2, UBE2B, HEPH, PSIP1, SRSF3, PTPRO, SEPHS2, GH1, G3BP1, SELENBP1, CRYAA, ELK3,
UCP1, RPL41, GPATCH4, ABAT, KLHL24, NFIB, RXRA, CDH11, OLFML3, JUP, IER5, PRMT1, ANGPT2, NR0B2, CD80, SLC6A4, TSHB, XRCC6, MMUT, SEMA3C, MAT2A, GPD1, CENPA, CTSH, IGFALS,
PLSCR1, AK2, CSF3, GJB2, ABCC5, CBS, MAN2B1, HMGN1, NDUFS8, ARHGAP5, LY6D, HSD17B11, RPL31, CACYBP, CDKN2D, BMF, HSDL2, CES2, SERPINC1, DUSP5, PLG, CD59, ELF3, DUT, LAMC2,
LPIN1, MYH6, PCYOX1, IFRD2, RIPK2, IFIH1, SFXN1, PSMC6, TMT1A, RPL10, RUNX3, DDX17, TNS1, DLD, SLC16A6, GRB2, NEK2, IL1R2, EEF1G, SLC16A3, IER2, CYP4B1, SDC1, PTX3, SLC6A2,
INHBE, H6PD, DSP, AGO2, SLC7A7, NET1, STEAP4, RPS3A, SLC46A1, KDELR3, ENTPD1, NRN1, DAPK1, FGFR3, GJB1, CCNA1, NT5E, ITGB5, NOX1, XPC, NUF2, ADORA2B, PPP2R5A, PCBP1, PCSK6,
RIPK1, PDHB, CH25H, FZD7, MAP4K4, CORO1A, SCARB2, SRSF5, NDUFS1, MASP1, NRF1, PRKAR2A, UCK2, STXBP1, HPX, CRABP2, PDCD4, CDKN2C, CALM2, PBX1, PSMC3, SLC25A1, AGER, PRDX3, SFPQ,
CYP51A1, PVR, SERPINA3, CPLX1, PNKD, UBE2T, PTPRC, DEPTOR, FMO5, SEMA4D, PDCD6, PDCD11, HTR2A, CPD, ST3GAL6, RXRB, ACTN1, STOM, PDHA1, HRK, IVD, ATF1, CCT3, LIPG, CCNL1,
ATP5MC1, ADAM17, MAPKAPK2, OGDH, ASAH1, SFTPB, AVPR1A, PIK3CA, CCNE2, SORBS2, COX6C, PSMA7, MAG, MEX3B, ARAF, THBS4, C4B, COX5B, PC, GRB14, MDH2, RFC1, BLVRA, COBL, HSD17B7,
PLK3, SRD5A1, TNFAIP6, EXOC4, SLC11A2, CXCL3, GAST, TACC3, SLC25A20, PTMA, PSMA5, GPAT3, ESD, SPON1, DPYSL2, RAC2, PRODH, SLC25A10, FGFR2, ABLIM1, PPP1R3B, MYL2, TPMT, CHGA, MERTK,
PRKCI, SLC12A3, RPL22, ADRB2, FBP1, KIF2C, CTRB1, HNRNPD, TOB2, RNF19B, BMP6, SLCO2A1, CD8A, LOXL1, CNN3, LAMC1, RPL13, CCL4, TFAM, UBA52, SSR3, TFDP2, MARCKSL1, SLC25A3, OPRK1,
ALDH3A2, TXN2, HMOX2, ERP29, MYBL2, RAN, CD83, PDK2, ADORA3, HDAC2, BAMBI, LOXL2, PLS3, SPON2, ATP6V1A, PSME1, GOT2, SLC44A1, AKR1C3, SATB1, PSMB5, SORD, CENPE, SREBF2, ARHGDIA,
STC2, SH3KBP1, EEF1A2, CD52, BSCL2, PSMD4, LTBR, GABRA4, L1CAM, SAA2, SLC4A4, TMSB4X, PEX11A, MAFK, VCP, SELENOW, SIK1, CSRP3, EIF2AK2
